# catalytic activity, acting on a nucleic acid

Organism: Rattus norvegicus
Source: Gene Ontology annotations
Aspect: molecular function
Further genes annotated only to more specific terms: 650
Evidence codes: IEA electronic annotation

Catalytic activity that acts to modify a nucleic acid.

Genes annotated directly: enables, IEA (4):
- Mettl14 (methyltransferase 14, N6-adenosine-methyltransferase non-catalytic subunit)
- Mettl4 (methyltransferase 4, N6-adenosine)
- Nat10 (N-acetyltransferase 10)
- Pold1 (DNA polymerase delta 1, catalytic subunit)

Identifier: GO:0140640
Parent terms: is a catalytic activity
Child terms with annotated genes: helicase activity (127); nuclease activity (212); mRNA cytidine N-acetyltransferase activity (1); catalytic activity, acting on DNA (262); catalytic activity, acting on RNA (415); annealing activity (13); G-quadruplex unwinding activity (6)
